Organism: Homo sapiens
Source: DGIdb

Targets (5):
- ADRA2A (adrenoceptor alpha 2A): PharmGKB
- HTR1A (5-hydroxytryptamine receptor 1A): PharmGKB
- MDGA2 (MAM domain containing glycosylphosphatidylinositol anchor 2): PharmGKB
- SLC6A2 (solute carrier family 6 member 2): inhibitor; GuideToPharmacology, TEND, TTD, TdgClinicalTrial
- SLC6A4 (solute carrier family 6 member 4): inhibitor; GuideToPharmacology, TEND, TdgClinicalTrial

Compound: MILNACIPRAN
